PMC4790111-NIHMS761377-supplement-2.xlsx-Genesets Danis Et Al1 16-HSC Human Up
Homo sapiens, Enrichr library Rummagene signatures

Study: PMC4790111
Set type: gene sets mined from supplementary tables of open-access papers
Resource: https://rummagene.com/

Labelled up (473):
MYB, H4C3, TNFSF4, IL18, PAWR, BTBD3, PDZD2, NFE2L3, IL1B, PPFIBP1, ADAM28, SOCS2, FAM216A, TSPAN2, FHL1, AHCY, ANGPT1, SMAD5, EFHC2, POLE2, MLC1, UCK2, SLC35F2, CXCL10, HOXA10,
H2AC18, FNBP1L, AKR1C2, SCARB2, NR4A3, POLR3D, SLC39A14, CD93, MYCN, PRRG1, RBFOX2, HHAT, H1-0, CD34, TIMM8A, MRPS28, PXDN, ADGRG6, GNG11, BEX3, GSTP1, SH3BGR, MRPL16, PBX1, B4GALT6,
FADS1, H2BC5, SEMA6A, FBN1, H2AC19, GPSM2, ACKR3, HHEX, GCSH, FLNB, SCCPDH, SPRY1, BAALC, CLDN10, SPP1, H2AC8, NEDD4, FHL2, ERLIN1, CYTL1, MCTP1, MYO5C, H4C2, ALDH1A1, SERPING1,
DEPTOR, H4C13, H4C4, MRPS18C, TCEAL9, MYCT1, NEDD4L, CDK6, TNFRSF21, TRIM32, PRSS2, JUP, STT3A, LHFPL6, TGFBRAP1, RNF8, LDB2, PHTF1, PIGN, DLG4, PPP1R26, TSPAN3, TRPC1, H4C1, HBD,
ME3, GNAI1, DST, H4C12, EXTL2, DNAJC6, GATA2, TMEFF1, AASS, MLLT3, SCHIP1, GYPB, SPINK2, DACH1, MECOM, TSC22D1, PIK3C2B, GUCY1A1, ARHGAP22, TSPAN13, KDM5B, HBA2, KCNJ16, CTDSPL, PLEKHA5,
TIMP3, PLSCR4, NRIP1, PIK3R3, CEP70, SMARCA1, SUOX, PLK2, IGF1R, H4C9, ROBO1, CD200, CXCL1, CSTF2T, CDH2, ALAS2, RAB13, TIE1, SLC39A8, CXCL3, LMO2, CFH, SCN3A, UCHL1, GRB10,
SALL2, H4C6, BCL11A, PGD, CAVIN1, GUCY1B1, FABP5, NUDT11, TNS1, BEX2, JCAD, ADA, IGFBP7, MPZL1, MSANTD3-TMEFF1, PLA2G4A, TXNRD3, HOXA9, TYMS, CXCL2, TM4SF1, JADE3, SETBP1, RRAGD, NUDT10,
MAP7, GLCE, MICOS10-NBL1, HBG1, ZKSCAN1, HPGD, SERPINI2, CARMIL1, LRRC1, ACOT11, JAM3, CBFA2T3, MPZL2, MPPED2, BLMH, CACNB2, DNMT3B, CRYGD, TBXA2R, EGR3, DDAH1, PROS1, PRKAR2B, RDX, COL5A1,
FAM234B, MPO, PPP2R3A, SLC4A1, ZNF711, FANCF, ERMP1, SLC15A2, IGLL5, ITM2C, SCARF1, MN1, SLC35G2, IGF2BP2, HOXA5, IMPA2, CDKN1C, NYNRIN, AKR1C3, VWA5A, CALCRL, TSPAN6, DDAH2, STK3, RHOBTB1,
AKR1C1, SOX4, DHCR24, TMEM45A, NME1, LIMA1, LAPTM4B, SERPINB6, SYNGR1, MEIS1, RBPMS, BEX1, EMID1, SMAD1, ATP8B4, RPRD1A, HESX1, PHYH, LAMC1, NDN, CHRM3, VAV3, BST2, PFN2, MREG,
H4C11, ERG, NBL1, UNC13B, SCD, PLXND1, DAPK1, HELLS, EPHB4, HSPB1, MYL6B, DOK4, PYGL, TMEM38B, DPY19L4, MGST2, NET1, ADAM22, LST1, SH3BP4, GSTM1, TRIP6, DACT1, PROM1, NOTCH1,
CRHBP, PLS1, PLAGL1, RPH3AL, PON2, TNFAIP2, SERPINE2, AGPAT5, HMGA2, MBOAT2, GATM, KLHL3, RPP40, TESMIN, HACD1, MPL, CCNB1IP1, NBEA, KCTD3, HSD17B8, TCF7L2, WDR5B, GYPA, EREG, CYFIP1,
OSBPL1A, FGF13, ADGRG1, PTPRD, PIGL, BICD1, FSTL1, PGAP1, XK, TGIF2, ADGRA3, TAL1, NME7, FABP5P3, SELENOP, AIF1, HACD3, H4C5, SPAG16, DOCK1, H4C15, H4C14, CYB561, TOX, NPR3,
WASF1, FANCL, VRK2, KIT, FZD6, GYPE, STMN1, SLC2A10, HTR1F, FARP1, MYH10, COL4A5, HLF, FSCN1, HSPA1B, CHRDL1, ALDH5A1, DPYSL3, FXYD6P3, IL12RB2, H1-3, RAB38, STAP1, POGLUT2, EHD2,
ST3GAL6, MRPS30, CLGN, AKR1C4, PRSS3, FAIM, MPDZ, HMGB3, TRIM58, ELMO1, H4C8, IFI44L, PLCXD1, DBN1, PHGDH, GSTM5, PPM1H, FXYD6, TFEC, PDE1A, CDC42BPA, PLS3, PDGFC, ETV5, DSG2,
AKR1A1, MEST, PKD2, SCN9A, ATP9A, HBB, LOX, ATP1B1, SPARC, BCAT1, AREG, CPA3, NR1H3, CDCP1, SERPINI1, EMP1, MEF2C, JCHAIN, ASB9, H2AC4, TNS3, NPM3, SPRY2, ENO1, PHLPP1,
ASAP2, ITGAV, PDGFD, PLOD2, STAC, SSBP2, KIF13A, ARHGAP29, DTL, HBG2, ERLIN2, H4C16, FLT3, STK32B, MMRN1, CCDC6, LHFPL2, CTNND1, ANKRD6, ZKSCAN7, GALNT7, SPATS2, ETS2, ZMYM3, DPPA4,
PRSS3P2, BSPRY, ANKRD28, F2RL1, PLCB1, PHACTR1, PRSS1, ELOVL6, LSM2, HLA-DRA, PAICS, F2R, ZNF852, EGLN3, SPRED2, ACACA, PLAG1, GNA15, TSPYL5, ENPP2, GGH, KLHL23, ADPRM, FKBP4, NAP1L3,
TFPI, CDK4, HBA1, NENF, FKBP9, ALDH7A1, CD244, HDGFL3, THNSL1, BASP1, HLA-DMA, DLG5, MANSC1, NPTX2, DUSP14, IGLL1, H2BC13, TMCC2, ATP7B, TARBP1, RNF144A, GABPB2, ARMCX1
